Organism: Homo sapiens
Source: Gene Ontology annotations
Aspect: biological process
Evidence codes: IEP expression pattern

Genes annotated directly (1):
- ASCL1 (achaete-scute family bHLH transcription factor 1): involved in, IEP PMID:12050665

Further genes annotated to more specific terms (3):
- DRD1 (dopamine receptor D1)
- DRD2 (dopamine receptor D2)
- LHX6 (LIM homeobox 6)

GO term: cerebral cortex GABAergic interneuron differentiation
The process in which a relatively unspecialized cell acquires specialized features of a GABAergic interneuron residing in the cerebral cortex.
Identifier: GO:0021892
Parent terms: is a cerebral cortex neuron differentiation; is a GABAergic neuron differentiation
Child terms with annotated genes: cerebral cortex GABAergic interneuron development (3)
